# PMC7797159 F6

Organism: Homo sapiens
Source: Enrichr library PFOCR Pathways 2023
Set type: genes read from a pathway figure of a published paper
Resource: https://pfocr.wikipathways.org/

Genes (18):
- AK1 (adenylate kinase 1)
- AKT1 (AKT serine/threonine kinase 1)
- CRKL (CRK like proto-oncogene, adaptor protein)
- DUSP8 (dual specificity phosphatase 8)
- ELK4 (ETS transcription factor ELK4)
- GRB2 (growth factor receptor bound protein 2)
- MAK (male germ cell associated kinase)
- MAP3K3 (mitogen-activated protein kinase kinase kinase 3)
- MEF2C (myocyte enhancer factor 2C)
- NLK (nemo like kinase)
- RAP1B (RAP1B, member of RAS oncogene family)
- RPS6KA6 (ribosomal protein S6 kinase A6)
- SHOX (SHOX homeobox)
- SOS1 (SOS Ras/Rac guanine nucleotide exchange factor 1)
- SRF (serum response factor)
- TAOK1 (TAO kinase 1)
- TAOK3 (TAO kinase 3)
- WNT4 (Wnt family member 4)

Study: PMC7797159
